Organism: Mus musculus
Source: miEAA, GO Annotations indirect mature

microRNAs (1):
- mmu-miR-181a-5p

microRNA set: regulation of metalloendopeptidase activity (GO:1904683)
